Organism: Aspergillus nidulans FGSC A4
Source: Gene Ontology annotations
Aspect: molecular function
Evidence codes: IBA biological aspect of ancestor

Genes annotated directly: enables, IBA (23):
ANIA_07916, ANIA_02074, prnB, ANIA_05678, ANIA_05890, ANIA_01581, ANIA_09174, ANIA_04649, ANIA_08816, ANIA_04604, ANIA_04328, ANIA_01659, ANIA_02468, ANIA_03359, ANIA_03287, ANIA_09280, ANIA_08279, ANIA_07242, ANIA_08556, ANIA_02781, ANIA_03876, ANIA_02201, ANIA_06118

Further genes annotated to more specific terms (47):
ANIA_07671, ANIA_10445, ANIA_00275, ANIA_08538, atg22-2, ANIA_01101, ANIA_03665, ANIA_10166, ANIA_00201, ANIA_04250, ANIA_01631, ANIA_09300, ANIA_06782, ANIA_03207, ANIA_05656, ANIA_06442, ANIA_05198, ANIA_09165, ANIA_01199, ANIA_04428, ANIA_03195, ANIA_09033, amcA, ANIA_10338, ANIA_05876,
ANIA_02876, ANIA_07766, ANIA_08340, ANIA_08026, ANIA_01505, ANIA_08785, ANIA_02531, ANIA_10319, ANIA_09490, ANIA_07777, ANIA_04941, ANIA_02560, ANIA_04477, ANIA_01766, ANIA_10172, ANIA_05720, ANIA_03888, atg22-1, ANIA_07243, ANIA_02821, AN3663, ANIA_10825

GO term: amino acid transmembrane transporter activity
Enables the transfer of amino acids from one side of a membrane to the other. Amino acids are organic molecules that contain an amino group and a carboxyl group.
Identifier: GO:0015171
Synonyms: amino acid permease activity
Parent terms: is a transmembrane transporter activity
Child terms with annotated genes: amino acid:monoatomic cation symporter activity (1); acidic amino acid transmembrane transporter activity (5); basic amino acid transmembrane transporter activity (14); neutral L-amino acid transmembrane transporter activity (5); L-amino acid transmembrane transporter activity (35)
